Organism: Homo sapiens
Source: LncTarD

Positively regulated targets (3):
- ARPP19 (cAMP regulated phosphoprotein 19): Gastric cancer, ceRNA(miR-802), cell growth(+);cell migration(+);cell invasion(+); PMID 31943339
- BPY2C (basic charge Y-linked 2C): Hepatocellular carcinoma, ceRNA(miR-7855-5p), cell proliferation(+);cell migration(+);cell invasion(+); PMID 32956593
- IGFL1 (IGF like family member 1): Basal-like breast cancer, ceRNA(miR-[0-9]795-3p), cell growth(+);cell survival(+); PMID 34052325

Regulator (lncRNA or gene): IGFL2-AS1 (IGFL2 antisense RNA 1)
